Leukemia_Allander01_77genes
Homo sapiens, GeneSigDB

Fig. 3. Hierarchical clustering dendrogram and gene expression data from GISTs and spindle cell tumors. The dendrogram (shown at the top) was generated with the subset of 113 cDNAs with <0.0001 for separation of GISTs and spindle cell tumors. The ruler shows the Pearson correlation between samples. These 113 elements represent 77 unique cDNA clones from 69 genes. Gene expression data from the 77 unique cDNA clones are displayed. The hierarchical clustering presents the clustered samples in columns and the clustered genes in rows. A pseudo-colored representation of gene expression ratios is shown according to the scale at the bottom.

Tissue: Leukemia
Study organism: Human
Platform: Custom cDNA Array
Source paper: PMID 11751374, Figure31

Genes (65):
AAMP ABCA3 AGFG2 AKR1A1 ALDH2 ANXA3 ARF1 ARF3 ARRDC1 ATP2A3 ATP6V0E2 BCAP31 BCHE CDX1 CNN3 COL1A2 DCUN1D4 DLD EIF3D FAM149A FKBP1A FOXP1 GHR GLYR1 GNAS
GOT1 GOT2 GPR20 GRN GUCY1A1 H2BC21 IGFBP4 INPP5A KANK2 KCNH2 KCNK3 KIT MAP1B MAP2 MOCS2 MST1 NBN NES PFKM PHF1 PRDX2 PRKCQ PTP4A3 RBM28 RPL27
RPL27A RPL35A RPS8 SCG2 SDHA SFRP1 SLC12A4 SLC25A4 SOD1 SOD3 SUPT4H1 TIMM44 TNFRSF6B UBA52 ZBTB4
